# PMC7021759-41467 2020 14682 MOESM8 ESM.xlsx-Downregulated Genes-Table S5 Downregulated Genes In MYCN Amplified Neuroblastoma Relative To Non-Amplified MYCN

Organism: Homo sapiens
Source: Enrichr library Rummagene transcription factors
Set type: gene sets mined from supplementary tables of open-access papers
Resource: https://rummagene.com/

Genes (188):
ABCD1, ABHD8, ABTB1, ADAM19, ADPRS, AGBL2, AHDC1, APOBEC3B, APOBEC3D, APOBEC3F, APOBEC3G, APOBEC3H, ARHGAP1, ARHGEF1, ARHGEF11, ARHGEF3, ARRDC1, ASAP3, ATP13A2, ATP2B4, B3GNT8, BCORL1, BLVRB, CABLES2, CAPN1,
CASP9, CBLN3, CC2D1A, CC2D1B, CCDC146, CCDC157, CCDC24, CCDC40, CCDC7, CCM2, CD9, CDKN2C, CERCAM, CHMP4B, CHMP4BP1, CHRNB1, CIC, CNPY4, CPA4, CXXC5, CYTH3, DMPK, DMWD, DNAAF3, DNAJB2,
DNHD1, DUSP23, EFHD2, EHBP1L1, ELMO3, ENDOV, EPAS1, EPN1, ERBB3, ERMP1, FADS3, FANK1, FBXL18, FHL3, FKBP2, FRMD8, FRMD8P1, GALNS, GALNT10, GAS2L1, GPATCH3, GPN2, GPR137, GSN, GSTM4,
HARBI1, HEG1, HELZ2, HENMT1, HIP1, HLCS, HOXC4, HSPA12B, ING2, IQCC, IQCE, IRF2, IRF3, ITGA7, ITSN2, KCNC3, KIAA0513, KRT7, LACC1, LRRC63, MAFK, MAP4K2, MEGF8, MICALL2, MKNK1,
MOB3C, MORN1, MROH6, MTF1, MTHFR, MYO18A, MYO1C, NECAB3, NEK11, NPC1, NUDT22, ORAI3, P4HA2, PCSK4, PEDS1, PEDS1-UBE2V1, PGPEP1, PIK3CD, PITPNM1, PLCB3, PLEKHA2, PPP1R16A, PPP2R5B, PPP4R4, PPP6R1,
PROC, PRX, RADX, RASSF4, RASSF7, RBCK1, RHOC, RIPK1, RIPOR2, RNF19B, RNF213, RNF215, RPS6KA1, RRAGC, S1PR3, SCAF1, SERTAD3, SFXN5, SH3BGRL3, SH3BP1, SIRT7, SLC30A1, SLC5A12, SLC66A1, SLC9A1,
SLCO3A1, SNIP1, SNTA1, SNX21, SP140, SP140L, SPATA2, SPATA33, SPATA6, STIM1, STK40, STXBP2, SYCP2, SYVN1, SZT2, TANGO2, TBC1D2, TCF7L2, TFAP2E, TLCD2, TLN2, TMEM184B, TMEM234, TPPP3, TRAPPC14,
TRIM62, TRNAU1AP, TTC7A, UBE2J2, UNC119, VEGFB, WIPF2, ZDHHC1, ZDHHC18, ZNF316, ZNF707, ZSCAN20, ZSWIM8

Study: PMC7021759
